# interleukin-7-mediated signaling pathway

Organism: Gallus gallus
Source: Gene Ontology annotations
Aspect: biological process
Evidence codes: IEA electronic annotation

The series of molecular signals initiated by interleukin-7 binding to its receptor on the surface of a cell, and ending with the regulation of a downstream cellular process, e.g. transcription.

Genes annotated directly (2):
- JAK3 (Janus kinase 3): involved in, IEA
- STAT1 (signal transducer and activator of transcription 1): involved in, IEA

Identifier: GO:0038111
Synonyms: IL-7-mediated signaling pathway; interleukin-7-mediated signalling pathway
Parent terms: is a cytokine-mediated signaling pathway; part of cellular response to interleukin-7
